# cfa-miR-148b

Organism: Canis lupus familiaris
Source: miRDB v6.0
Method: targets predicted by MirTarget, scored from 50 to 100; a score above 80 is most likely real

Predicted targets, score 80 to 90 (82):
IL6ST, LZIC, ARFIP1, FMR1, RASSF8, USP33, PRKAA2, TENT2, XPO4, TIMM10B, NPTX1, DOCK6, GAPVD1, SNX27, USP48, RMND5A, MAFG, HACD3, ITSN2, PPP1R10, GPM6A, FBXL19, EPHA6, AKAP12, ARPP19,
GNB5, RNF38, LYSMD2, EYA3, SLC2A1, C32H4orf17, HBS1L, UBE2K, BTAF1, GPKOW, NOL4, MRPS10, VCF1, NRARP, CCDC6, NOVA1, SNAP91, ROBO1, LRRC18, MMD, ING2, ARF4, ESRRG, UBE2D3, ITGA5,
CABP7, TRIB3, PDK4, SAMTOR, OTUD4, DMXL1, LOC611908, MAP3K4, YWHAB, B4GALT6, KIF14, CHUK, TNRC6C, DIPK2A, ARHGEF12, LRRC41, NIPA2, RUBCN, SYNJ1, ACVR1, SIK1, STARD13, CCNF, ARRDC3, BMP2K,
NRP1, KIAA1217, HIVEP1, GRID2, ATP7A, ESR1, CA12

Predicted targets, score 90 to 100 (48):
ABCB7, ADGRB3, AKAP1, ANKS1B, ARL6IP1, ATP11A, BICC1, BTBD3, C1GALT1, CBLB, CDC14A, CDS1, CYB5R4, DENND4C, DNMT1, ERBB3, ERRFI1, FXR1, GPATCH8, GTF2H1, HOMER1, INO80, KIAA0232, LMTK2, MACIR,
MAOA, NCOA1, NPEPL1, NUP107, OBI1, OSBPL11, PHF3, PLAA, PPP6R1, RAB34, RALBP1, S1PR1, SGCB, STAM, SZRD1, TBCK, TBL1XR1, TMEM9B, UHMK1, WNT1, ZDHHC7, ZFP90, ZFYVE26

Transcript models since retired from RefSeq, score 80 or more (253):
XM_003435497, XM_003639101, XM_005615522, XM_005616180, XM_005616182, XM_005616183, XM_005616993, XM_005616994, XM_005616998, XM_005616999, XM_005617095, XM_005617096, XM_005617097, XM_005617203, XM_005618446, XM_005619784, XM_005619829, XM_005620305, XM_005620781, XM_005620896, XM_005621261, XM_005621399, XM_005621401, XM_005621402, XM_005621403,
XM_005621404, XM_005621830, XM_005621834, XM_005621835, XM_005621856, XM_005621857, XM_005621858, XM_005622797, XM_005622916, XM_005623083, XM_005623379, XM_005623558, XM_005623743, XM_005624392, XM_005624393, XM_005624394, XM_005624395, XM_005624709, XM_005624820, XM_005624950, XM_005625596, XM_005626666, XM_005626810, XM_005626811, XM_005626812,
XM_005626815, XM_005626816, XM_005626996, XM_005627014, XM_005627015, XM_005627034, XM_005627035, XM_005627037, XM_005627039, XM_005627095, XM_005627992, XM_005628961, XM_005628962, XM_005629035, XM_005629310, XM_005629350, XM_005629352, XM_005629353, XM_005630200, XM_005631190, XM_005631933, XM_005632037, XM_005632038, XM_005632039, XM_005632905,
XM_005633267, XM_005635472, XM_005636889, XM_005637407, XM_005638414, XM_005638751, XM_005638752, XM_005639439, XM_005639441, XM_005639835, XM_005639837, XM_005639941, XM_005640037, XM_005640038, XM_005640040, XM_005640195, XM_005640281, XM_005640282, XM_005640284, XM_005641194, XM_005641251, XM_005641349, XM_014106904, XM_014107070, XM_014107071,
XM_014107182, XM_014107183, XM_014107184, XM_014107367, XM_014107399, XM_014107400, XM_014108555, XM_014109010, XM_014109360, XM_014109396, XM_014109543, XM_014109570, XM_014109679, XM_014109680, XM_014109681, XM_014109682, XM_014109683, XM_014109750, XM_014109751, XM_014109752, XM_014109753, XM_014109754, XM_014109756, XM_014110113, XM_014110114,
XM_014110115, XM_014110116, XM_014110117, XM_014110119, XM_014110135, XM_014110380, XM_014110382, XM_014110615, XM_014110797, XM_014110802, XM_014110812, XM_014110816, XM_014110904, XM_014111181, XM_014111182, XM_014111183, XM_014111184, XM_014111185, XM_014111186, XM_014111187, XM_014111188, XM_014111189, XM_014111190, XM_014111191, XM_014111192,
XM_014111193, XM_014111194, XM_014111315, XM_014111319, XM_014111599, XM_014111766, XM_014111852, XM_014111854, XM_014112250, XM_014112812, XM_014112814, XM_014113449, XM_014113922, XM_014114124, XM_014114137, XM_014114367, XM_014114386, XM_014114535, XM_014114536, XM_014114774, XM_014114775, XM_014114776, XM_014114777, XM_014114778, XM_014115400,
XM_014115402, XM_014115995, XM_014116018, XM_014116019, XM_014116334, XM_014116424, XM_014116517, XM_014116518, XM_014116675, XM_014117060, XM_014117062, XM_014117064, XM_014117671, XM_014117787, XM_014117861, XM_014118016, XM_014118017, XM_014118018, XM_014118019, XM_014118027, XM_014118028, XM_014118210, XM_014119283, XM_014119494, XM_014119495,
XM_014119496, XM_014119565, XM_014119578, XM_014120343, XM_014120567, XM_014121103, XM_014121284, XM_014121367, XM_014121535, XM_014121703, XM_014121707, XM_014121712, XM_014121715, XM_014121721, XM_014121726, XM_014121728, XM_014121733, XM_014121740, XM_014121742, XM_014121754, XM_014121757, XM_014122018, XM_014122102, XM_014122194, XM_014122195,
XM_014122196, XM_014122492, XM_014122493, XM_014122494, XM_014122495, XM_014122496, XM_014122497, XM_014122498, XM_014122672, XM_014122673, XM_531667, XM_532891, XM_535985, XM_537487, XM_537978, XM_538509, XM_539446, XM_544814, XM_544843, XM_547086, XM_547247, XM_547259, XM_547512, XM_549615, XM_843419,
XM_844605, XM_846266, XM_847779
